Organism: Sus scrofa
Source: Gene Ontology annotations
Aspect: biological process
Evidence codes: IEA electronic annotation

Genes annotated directly: involved in, IEA (4):
AXL, GAS6, RASGRP1, ZBTB1

GO term: positive regulation of natural killer cell differentiation
Any process that activates or increases the frequency, rate or extent of natural killer cell differentiation.
Identifier: GO:0032825
Synonyms: positive regulation of NK cell differentiation; up regulation of natural killer cell differentiation; up-regulation of natural killer cell differentiation; upregulation of natural killer cell differentiation
Parent terms: is a positive regulation of natural killer cell activation; is a regulation of natural killer cell differentiation; is a positive regulation of lymphocyte differentiation
Regulates: positively regulates natural killer cell differentiation
